# Carpenter syndrome

Organism: Homo sapiens
Source: Enrichr library Jensen DISEASES
Set type: genes associated with a disease
Resource: http://diseases.jensenlab.org/

Genes (10):
RTL1 AASDHPPT POMT2 KIF27 DACH2 PTCH2 CDON ZC4H2 ESX1 GAS1
